# Brain_Molenaar08_60genes

Organism: Homo sapiens
Source: GeneSigDB
Tissue: Brain
Study organism: Human
Platform: affy_U133Plus2
Source paper: PMID 18413728, Table2b1

Table 2b. Down-regulated genes after Cyclin D1 and CDK4 silencing

Genes (57):
AQP3, AURKA, CDC45, CDC6, CDCA2, CDCA7, CDCA7L, CDCA8, CDKN2C, CENPF, CENPH, CENPK, CEP55, CIP2A, CPED1, DDIAS, DONSON, DTL, E2F7, ELAVL1, ENDOD1, ERI1, FAM204A, GAS2L3, GPALPP1,
GPC6, HJURP, JKAMP, KIF11, KIF20A, KIF20B, KIF2C, KIF4A, KNL1, MCM7, MED30, MELK, MESD, MNS1, MORC4, MTFR2, MTMR1, MYBL1, NCAPH, PCLAF, PDLIM3, POLD3, PSMC3IP, PTBP3, RFC5,
SACK1D, SPC25, TMSB15A, TOR3A, TPX2, TRIP13, ZNF367
